Disease: dermatitis herpetiformis
Species: Mus musculus
Database: Alliance of Genome Resources disease annotations
Description: Rare, chronic, papulo-vesicular disease characterized by an intensely pruritic eruption consisting of various combinations of symmetrical, erythematous, papular, vesicular, or bullous lesions. The disease is strongly associated with the presence of HLA-B8 and HLA-DR3 antigens. A variety of different autoantibodies has been detected in small numbers in patients with dermatitis herpetiformis.
Identifier: DOID:8505
Synonyms: dermatosis herpetiformis; Duhring's disease; Duhring disease
Parent terms: is a autoimmune disease of skin and connective tissue; is a vesiculobullous skin disease
Evidence codes: IEA electronic annotation

Associated genes (4):
- Eln (elastin): implicated via orthology, IEA based on ELN (Hsa)
- Lta (lymphotoxin A): implicated via orthology, IEA based on LTA (Hsa)
- Tnf (tumor necrosis factor): implicated via orthology, IEA based on TNF (Hsa)
- Vegfa (vascular endothelial growth factor A): marker via orthology, IEA based on VEGFA (Hsa)
